# cytoplasmic ribonucleoprotein granule

Organism: Arabidopsis thaliana
Source: Gene Ontology annotations
Aspect: cellular component
Evidence codes: IDA direct assay

A ribonucleoprotein granule located in the cytoplasm.

Genes annotated directly (11):
- DCL2 (dicer-like 2): is active in, IDA PMID:36640363
- AGO1 (Stabilizer of iron transporter SufD / Polynucleotidyl transferase): is active in, IDA PMID:36640363
- PAB4 (poly(A) binding protein 4): is active in, IDA PMID:36640363
- SGS3 (XS domain-containing protein / XS zinc finger domain-containing protein-like protein): is active in, IDA PMID:36640363
- AGO4 (Argonaute family protein): is active in, IDA PMID:36640363
- RH8 (RNAhelicase-like 8): is active in, IDA PMID:36640363
- SDE5 (silencing defective 5): is active in, IDA PMID:36640363
- DCL4 (dicer-like 4): is active in, IDA PMID:36640363
- RDR6 (RNA-dependent RNA polymerase 6): is active in, IDA PMID:36640363
- AGO7 (Argonaute family protein): is active in, IDA PMID:36640363
- AT3G61240 (DEA(D/H)-box RNA helicase family protein): is active in, IDA PMID:36640363

Further genes annotated to more specific terms (212):
AT1G56310, IGMT4, AT3G14220, RBP47A, IGMT1, BPA1, ATBFRUCT1, PAB2, MLP328, SVB, AT3G58560, MPK3, AT3G26460, AT1G24510, SAD1, AT3G44240, MS5, RPT2a, AT1G15920, HSC70-1, LSM3B, ERF1-2, PIA1, PTB3, PTB2,
AT3G22270, FBR12, EMB2816, NTF2B, LBA1, ACO2, AT1G79090, iPGAM1, CML38, emb1644, LSM1A, HSP70, VCR, ORP3C, AT1G50670, IMPA-6, AT4G19275, RBP45A, CAF1a, AT4G19360, AT1G02080, AT4G17270, AT1G14960, PAHX, SKD1,
SPI, AXS1, MAGO, AT1G27020, EMB2730, SNRK2.1, AT2G45620, AT5G06110, AT5G54920, MUM4, ECT1, LSM1B, eEF-1Bb1, ROC5, DCP1, LSM6A, ATR1, NRS/ER, AT3G63210, GOX2, AT3G09440, DCP2, EIF4A1, SUO, AT3G13610,
DRG1, ORP3B, AT3G02790, TRX5, AT4G39520, AT4G19260, AT2G38710, GPX2, UGT85A2, SDE3, Tudor2, AT1G61470, RAB18, AT5G42950, LARP1a, AT3G07300, EIF4A-2, AT1G76400, RHM1, CAF1b, AT1G27890, CID3, AT3G14100, LSM6B, APX1,
AT3G26450, SDR4, AT5G12980, CCoAOMT1, AT5G20890, DCP5, AT1G30990, AT1G01940, AT1G27820, RBP47C', AT4G38550, MLP329, AT2G05830, ECT2, AT2G25450, AT5G19350, LSM2, SMG7, AT1G80780, AT2G18110, ASN2, AT2G45220, IGMT2, AT3G58510, AT5G26710,
GSTF2, XRN4, AT1G03230, AT4G23680, VMA10, AT5G12110, PPI1, AT3G07030, GSTF7, EIF4E, GME, AT4G14990, AN, Tudor1, AZI1, AT1G77680, AT1G57720, XIK, AT2G42520, ROC3, VIP2, AT1G76010, AT5G58620, AT1G23440, EIF3G1,
AT1G52100, AT5G44260, EMB25, PAB8, AT2G43160, ROC1, AT1G06450, CDC2, AT3G47020, AT4G19340, LOS4, CEF, RBP47B, AT1G20220, AT1G07705, SBP2, RD21A, HESO1, Phox2, CID4, AT2G45810, AT5G16470, EFE, AT1G72730, AT1G55450,
LSM3A, AGD7, AT3G11500, eIFiso4G2, GGP1, AT3G03920, AT5G10960, NMD3, AT2G15560, AT5G35430, AT5G64120, J3, AT2G17970, AT4G14060, AT2G32070, ACLA-3, AT5G44330, PFN2, AT5G19510, GSTF6, AT3G07810, SNRNP-G, PRR2, MKK5, DCP5-L,
HIR2, RBP45B, PTB1, RBP47C, AT1G12010, MLP423, AT4G23670, ATRBP45C, AT5G49120, VCS, AT1G09640, TCTP

Identifier: GO:0036464
Parent terms: is a ribonucleoprotein granule; part of cytoplasm
Child terms with annotated genes: P-body (73); cytoplasmic stress granule (158); P granule (3)
